# peripheral neuropathy-myopathy-hoarseness-hearing loss syndrome

Organism: Homo sapiens
Source: GenCC gene-disease validity submissions

Genes (1):
- MYH14 (myosin heavy chain 14): moderate (autosomal dominant, Ambry Genetics); strong (autosomal dominant, Labcorp Genetics (formerly Invitae)) PMID:21480433 PMID:27875632; supportive (autosomal dominant, Orphanet) PMID:21480433; strong (autosomal dominant, PanelApp Australia) PMID:21480433 PMID:27875632

Identifier: MONDO:0013711
